# CXXC1 (CXXC finger protein 1)

Organism: Homo sapiens
Source: ChEA3 tissue library, ovary
Content: genes co-expressed with the factor in samples of this tissue

Co-expressed genes (300):
D2HGDH, FCGR2A, MAPK9, VEGFB, RNH1, MIB2, LMTK1, SBF1, TBCD, USP20, ACAP3, MYO9B, INF2, TNK2, CDC5L, GIGYF1, WFS1, BTBD2, NCOR2, NOTCH1, TTYH3, LRP5, AKT1, MED16, PKN1,
DGKQ, CTDSP1, HCFC1, VPS51, LFNG, CTC1, KIAA2013, ABHD8, TYMP, RP5-877J2.1, EHMT1, SCNN1D, PCNX3, CYBC1, ADGRA2, ATP13A1, CARMIL2, SETD1B, ARAP1, GAK, TYK2, FBLN2, SGSH, DNAJC5, ANAPC2,
KMT2B, GRK2, ASPNAT, SDF2L1, STAB1, PNPLA6, RARA, RPTOR, BRD4, XAB2, ARVCF, MAST3, OBSCN, PLXND1, ZNF75A, CSK, GMPPB, SCAND3, RAB11B, FZR1, ATP2A3, WDR24, ZBTB45, INTS1, KDM4B,
TBC1D22A, STK25, NPEPL1, LRP3, WDR90, TESK1, EP400, ZAP70, HDAC10, RNPEPL1, ATP13A2, PLXNA1, CTBP1, MICALL2, EFEMP2, SETD1A, HDAC5, RAD9A, DTX2P1, AC127070.1, AMDHD2, CORO1A, VWF, FAM174C, CTD-2192J16.24,
FNTB, GPR153, TBC1D10C, ENGASE, MTG1, TSC2, TMC5, PACS2, LRP1, TRABD, CCDC88B, ANKRD13D, UNKL, FAAP100, ABCA2, RABEP2, TNFRSF25, NEURL4, CLDN5, MGRN1, PIGQ, RFX1, FBXL14, LLGL1, MAU2,
LMF2, ZDHHC8, PKD1P1, CARD11, PLXNB2, FOXK1, DGKA, COPE, TIMM29, ABTB1, LRPAP1, NOTCH3, VPS18, ZNF710, TMEM175, SLC38A10, RIPOR3, ULK1, LTBP3, MAP1S, COL6A2, FBXL16, PASK, GATD3, MED24,
DNAAF5, QTRT1, SKI, BRF1, GAA, AC007192.4, CTDP1, SIN3B, PPP1R9B, SH3TC1, PEPD, PGGHG, LZTR1, DMPK, ARFRP1, NRROS, AHDC1, LRFN3, MAN2C1, DCAF15, MLLT6, PLEKHM2, CLIP3, PREX1, CST3,
DENND4B, MGAT3, RBM14-RBM4, HACL2, TAS1R3, ANO9, HNRNPA1L3, C19orf48P, KDM2B, TMEM129, RXRA, PPP1R12C, PANK4, MEGF6, HINT3, CROCCP2, FAM180B, MNT, MRNIP, ZNF446, JMJD4, WDR74, FKBP8, RASSF1, HYAL2,
IFT140, CORO1B, LRRC56, TECPR1, CSKMT, SLC12A7, ZNF771, TNFRSF4, DMWD, PRKD2, MN1, TCF3, GPR146, FAM219A, PGAP3, ZSCAN25, PHRF1, ARHGAP45, CORO7, TNRC18, RP11-603B24.2, FBN3, TNFRSF14, DOCK6, KCNJ12,
PSD4, RASGRP2, PKD1, UNC5B, SHANK3, CCDC88C, CTXN1, CHFR, SOX12, CCL21, CASKIN2, SCRN2, RNF44, TEDC1, TOLLIP, MEF2D, OGFOD3, FAM20C, RUNX3, PFKL, H2AC18, ADAM8, HES7, ELOF1, SLC22A20P,
KLHL21, DGKZ, NLRC5, WDR13, ZSWIM4, TMPRSS13, PRR12, WASH6P, MAPK8IP3, NISCH, B4GALNT4, PDLIM2, HBA1, RPL12P40, GNAI2, SNED1, SHISA5, TYROBP, MRPL53, PLEKHG5, FBXL15, LIMD1, CPNE1, CAPN10, SCAP,
SELENOO, CIAO3, ADCY9, CHTF18, AMIGO3, CRTC1, ARMC6, ACTR1B, PARP10, CCM2, FURIN, NPHP4, STAT5A, PTPRCAP, RP11-1212A22.1, PKD1P6, TMEM201, REXO1, CH507-9B2.5, TMEM39B, SLC26A1, RUSF1, ZBTB17, ADCY4, MCOLN1
